Pathway: BIOCARTA_CCR3_PATHWAY
Species: Homo sapiens
Database: MSigDB C2, Enrichment Map gene sets

Genes (17):
- CCL11 (C-C motif chemokine ligand 11)
- ROCK2 (Rho associated coiled-coil containing protein kinase 2)
- PRKCA (protein kinase C alpha)
- MAP2K1 (mitogen-activated protein kinase kinase 1)
- MYL2 (myosin light chain 2)
- RHOA (ras homolog family member A)
- sm-M20
- MAPK3 (mitogen-activated protein kinase 3)
- CCR3 (C-C motif chemokine receptor 3)
- PLCB1 (phospholipase C beta 1)
- MAPK1 (mitogen-activated protein kinase 1)
- PRKCB (protein kinase C beta)
- HRAS (HRas proto-oncogene, GTPase)
- LIMK1 (LIM domain kinase 1)
- RAF1 (Raf-1 proto-oncogene, serine/threonine kinase)
- GNAS (GNAS complex locus)
- PIK3C2G (phosphatidylinositol-4-phosphate 3-kinase catalytic subunit type 2 gamma)
